Organism: Homo sapiens
Source: Harmonizome dataset Pathway Commons Protein-Protein Interactions
Set type: interacting protein
Association: protein-protein associations from low-throughput or high-throughput protein-protein interaction data
Measurement: association by data aggregation

Genes (47):
- CLPX (caseinolytic mitochondrial matrix peptidase chaperone subunit X)
- DNM3 (dynamin 3)
- KRT36 (keratin 36)
- CNOT1 (CCR4-NOT transcription complex subunit 1)
- GAB2 (GRB2 associated binding protein 2)
- FUS (FUS DNA/RNA binding protein)
- CD2AP (CD2 associated protein)
- PTPN11 (protein tyrosine phosphatase non-receptor type 11)
- NCKIPSD (NCK interacting protein with SH3 domain)
- ARAP1 (ArfGAP with RhoGAP domain, ankyrin repeat and PH domain 1)
- CAD (carbamoyl-phosphate synthetase 2, aspartate transcarbamylase, and dihydroorotase)
- DYNC1H1 (dynein cytoplasmic 1 heavy chain 1)
- SHC1 (SHC adaptor protein 1)
- HSPG2 (heparan sulfate proteoglycan 2)
- PTK2B (protein tyrosine kinase 2 beta)
- HCK (HCK proto-oncogene, Src family tyrosine kinase)
- UBASH3B (ubiquitin associated and SH3 domain containing B)
- FYB1 (FYN binding protein 1)
- PRAM1 (PML-RARA regulated adaptor molecule 1)
- FASLG (Fas ligand)
- LRRK1 (leucine rich repeat kinase 1)
- ASAP1 (ArfGAP with SH3 domain, ankyrin repeat and PH domain 1)
- FYN (FYN proto-oncogene, Src family tyrosine kinase)
- LYN (LYN proto-oncogene, Src family tyrosine kinase)
- GAB1 (GRB2 associated binding protein 1)
- LCP2 (lymphocyte cytosolic protein 2)
- PSTPIP2 (proline-serine-threonine phosphatase interacting protein 2)
- DARS1 (aspartyl-tRNA synthetase 1)
- TFG (trafficking from ER to golgi regulator)
- CTTN (cortactin)
- PIK3R2 (phosphoinositide-3-kinase regulatory subunit 2)
- BTK (Bruton tyrosine kinase)
- PTPRA (protein tyrosine phosphatase receptor type A)
- CBL (Cbl proto-oncogene)
- KRT33A (keratin 33A)
- DNAJB6 (DnaJ heat shock protein family (Hsp40) member B6)
- DNM2 (dynamin 2)
- UBC (ubiquitin C)
- TGFBR1 (transforming growth factor beta receptor 1)
- BABAM2 (BRISC and BRCA1 A complex member 2)
- APP (amyloid beta precursor protein)
- SRC (SRC proto-oncogene, non-receptor tyrosine kinase)
- ABRAXAS2 (abraxas 2, BRISC complex subunit)
- PIK3R1 (phosphoinositide-3-kinase regulatory subunit 1)
- GRB2 (growth factor receptor bound protein 2)
- KHDRBS1 (KH RNA binding domain containing, signal transduction associated 1)
- UBR4 (ubiquitin protein ligase E3 component n-recognin 4)

Gene list: SKAP2
src kinase associated phosphoprotein 2. The protein encoded by this gene shares homology with Src kinase-associated phosphoprotein 1, and is a substrate of Src family kinases. It is an adaptor protein that is thought to play an essential role in the Src signaling pathway, and in regulating proper activation of the immune system. This protein contains an amino terminal coiled-coil domain for self-dimerization, a plecskstrin homology (PH) domain required for interactions with lipids at the membrane, and a Src homology (SH3) domain at the carboxy terminus. Some reports indicate that this protein inhibits actin polymerization through interactions with actin assembly factors, and might negatively regulate the invasiveness of tumors by modulating actin assembly. Alternative splicing results in multiple transcript variants encoding different isoforms. [provided by RefSeq, Jan 2015] (NCBI Entrez Gene Database, 8935)
Link: http://www.ncbi.nlm.nih.gov/gene/8935
